# GOCC_CENTROSOME

Organism: Homo sapiens
Source: MSigDB 2026.2.Hs, GO cellular component

centrosome

Members (633):
ABRAXAS2, ACTR1A, ACTR1B, AHI1, AJUBA, AKAP11, AKAP9, AKNA, ALDOB, ALMS1, ALPK1, ALS2, ANKRD26, APC, ARFGEF2, ARHGEF10, ARHGEF7, ARL2, ARL2BP, ARL3, ASPM, ATF4, ATF5, ATM, ATP6V0D1,
ATP6V1D, AUNIP, AURKA, AURKB, AURKC, AXIN2, B9D1, B9D2, BBS1, BBS2, BBS4, BBS5, BBS7, BBS9, BCCIP, BCL2L1, BICD1, BICD2, BICDL1, BIRC6, BIRC7, BLOC1S2, BOD1, BOD1L2, BRCA2,
BRSK1, BRSK2, BUB1B, C10orf90, C2CD3, CABCOCO1, CADPS2, CALM1, CALM2, CALM3, CALML3, CAMK2B, CAMSAP2, CAMSAP3, CBY1, CC2D1A, CCDC112, CCDC116, CCDC124, CCDC13, CCDC14, CCDC141, CCDC146, CCDC15, CCDC178,
CCDC18, CCDC187, CCDC22, CCDC28B, CCDC38, CCDC42, CCDC57, CCDC61, CCDC66, CCDC77, CCDC8, CCDC81, CCDC85B, CCDC88A, CCDC88B, CCDC88C, CCDC92, CCNB1, CCNB2, CCNF, CCP110, CCSAP, CCT4, CCT5, CCT8,
CDC14A, CDC14B, CDC14C, CDC16, CDC20, CDC25B, CDC27, CDC42, CDIP1, CDK1, CDK2, CDK5RAP2, CDK5RAP3, CDK6, CDKL5, CENATAC, CENPF, CENPU, CEP104, CEP112, CEP120, CEP126, CEP128, CEP131, CEP135,
CEP152, CEP162, CEP164, CEP170, CEP19, CEP192, CEP20, CEP250, CEP290, CEP295, CEP295NL, CEP350, CEP41, CEP43, CEP44, CEP55, CEP57, CEP57L1, CEP63, CEP68, CEP70, CEP72, CEP76, CEP78, CEP83,
CEP85, CEP85L, CEP89, CEP95, CEP97, CETN1, CETN2, CETN3, CFAP184, CFAP263, CFAP53, CFAP58, CFAP96, CHD3, CHD4, CHEK1, CIB1, CIRSR, CKAP2, CKAP2L, CKAP5, CLASP1, CLASP2, CLIC4, CLIC5,
CLIP1, CNTLN, CNTRL, CNTROB, CPAP, CRMP1, CROCC, CROCC2, CSAG1, CSNK1A1, CSNK1D, CSPP1, CSTPP1, CTAG2, CTDP1, CTNNB1, CUL3, CUL7, CYLD, DAPK3, DCAF1, DCAF12, DCLRE1B, DCTN1, DCTN2,
DCTN3, DCTN4, DCTN5, DCTN6, DDX11, DDX3X, DHX9, DIAPH1, DISC1, DLGAP5, DNAI1, DNM2, DTL, DTX4, DYNC1H1, DYNC1I2, DYNC1LI1, DYNC1LI2, DYNC2I1, DYNC2I2, DYNC2LI1, DYNLL1, DYNLL2, DYNLRB1, DYNLRB2,
DYNLT2B, DYRK3, DZANK1, DZIP1, ECPAS, ECT2, EEF1AKMT3, EFHC1, EMD, ENKD1, ENTR1, ERC1, ERCC6L2, ESPL1, EVI5, EXOC4, EXOC7, EYS, FAM110A, FAM110B, FAM110C, FAM161A, FAM184A, FBF1, FBXL13,
FBXL7, FBXO31, FBXO41, FBXW11, FEZ1, FIGN, FLCN, FLII, FLOT1, FNIP2, FRY, FSD1, GEN1, GIT1, GLE1, GLI2, GNAI1, GNAI2, GNAI3, GPATCH11, GSK3B, H2AX, HAP1, HASPIN, HAUS1,
HAUS2, HAUS3, HAUS4, HAUS5, HAUS6, HAUS7, HAUS8, HDAC6, HEPACAM2, HMMR, HNRNPU, HOOK1, HOOK2, HOOK3, HSF1, HSPA1A, HSPA1B, HYLS1, IFT140, IFT20, IFT22, IFT25, IFT27, IFT38, IFT46,
IFT52, IFT54, IFT56, IFT57, IFT74, IFT80, IFT81, IFT88, ILK, INTS6L, IQCB1, IRAG2, IST1, ITSN2, JTB, KANSL1, KAT2A, KAT2B, KATNA1, KATNAL1, KATNB1, KHDC3L, KIAA0586, KIAA0753, KIAA1217,
KIF13A, KIF15, KIF18A, KIF20B, KIF23, KIF24, KIF25, KIF2A, KIF2B, KIF2C, KIF3A, KIF3B, KIFAP3, KIFC1, KIFC3, KIRREL2, KIZ, KLHL21, KLHL22, KMT2E, KNSTRN, KRT18, LATS1, LATS2, LCA5,
LCK, LIMK2, LRRC45, LRRC49, LRRCC1, LRWD1, LUZP1, LZTS2, MAD1L1, MAGI2, MAK, MAP10, MAP1S, MAP2K1, MAP3K11, MAP7D1, MAP7D2, MAPK1, MAPRE1, MARCHF7, MARCKS, MARK4, MASTL, MCPH1, MCRS1,
MECP2, MIB1, MICALL1, MISP, MKKS, MKS1, MLLT11, MMS19, MPHOSPH9, MPLKIP, MTUS1, MTUS2, MVB12A, MYO18B, MZT1, MZT2A, MZT2B, NCKAP5L, NDC80, NDE1, NDEL1, NDN, NDRG1, NEDD1, NEIL1,
NEK1, NEK2, NEK6, NEK7, NEK8, NEK9, NEUROD4, NFS1, NIN, NINL, NME7, NPHP4, NPM1, NR0B1, NR3C1, NSFL1C, NUBP1, NUBP2, NUDCD2, NUDT21, NUMA1, NUP62, NUP93, OBSL1, ODF1,
ODF2, ODF2L, OFD1, ORC2, PAFAH1B1, PAK1, PARD6A, PARP3, PATJ, PAX2, PCGF5, PCLAF, PCM1, PCNA, PCNT, PDCD6IP, PDE4D, PDE4DIP, PHF1, PIBF1, PIK3R5, PJA2, PKHD1, PLEKHA7, PLK1,
PLK2, PLK3, PLK4, PLK5, POC1A, POC1B, POC5, POLR3H, PPP1R12A, PPP1R35, PPP1R42, PPP2R3C, PPP2R5A, PPP4C, PPP4R2, PPP4R3A, PPP4R3B, PRKACA, PRKACB, PRKAR1A, PRKAR2A, PRKAR2B, PRKCQ, PROCR, PROSER3,
PSEN1, PSEN2, PSKH1, PTK2, PTPN20, RAB11A, RAB11FIP3, RAB11FIP4, RAB34, RAB3IP, RAB6C, RAB8A, RABEP2, RABGAP1, RABL2B, RABL3, RAC1, RAD18, RAD51, RAD51D, RAP1GAP2, RASSF1, RASSF10, RASSF7, RBBP6,
RBX1, RELB, RGCC, RGS14, RILPL1, RILPL2, RITA1, RMDN1, RNF19A, ROCK2, RPGR, RPGRIP1L, RPS7, RRP7A, RTRAF, RTTN, RUVBL1, SAC3D1, SASS6, SAXO1, SAXO6, SCLT1, SCYL1, SDCCAG8, SEPTIN1,
SGO1, SIRT2, SKA1, SKA3, SKI, SKP1, SLAIN2, SLC16A1, SLC1A4, SLF1, SLMAP, SNCG, SNX10, SPAG5, SPAG9, SPAST, SPATC1, SPATC1L, SPDL1, SPICE1, SPMIP4, SPOUT1, SSNA1, SSX2IP, STIL,
STK3, STOX1, STX1B, TACC1, TACC2, TACC3, TAPT1, TBC1D31, TBCCD1, TBCD, TCHP, TCP1, TEDC1, TEDC2, TENT5C, TESK1, TEX12, TEX9, TLN1, TMEM201, TMEM63A, TMEM67, TMUB1, TNKS, TNKS2,
TOPBP1, TP53, TPGS1, TPGS2, TRAF5, TRAPPC14, TRAT1, TRIM32, TRIM43, TRIM69, TRIOBP, TRIP4, TSG101, TTC12, TTC19, TTC23L, TTC28, TTC39A, TTC8, TTLL12, TTLL5, TUBD1, TUBE1, TUBG1, TUBG2,
TUBGCP2, TUBGCP3, TUBGCP4, TUBGCP5, TUBGCP6, TWSG1, TXNDC9, UBXN2B, UBXN6, UNC119, USH1G, USP2, USP20, USP33, USP50, USP9X, UVRAG, UXT, VPS4A, VPS4B, WDR35, WDR62, WDR90, WRAP73, WRN,
XRCC2, YES1, YPEL5, ZFYVE19, ZFYVE26, ZMYND10, ZNF365, ZNF766

Exact source: GO:0005813
